regulation of progesterone biosynthetic process
Bos taurus, Gene Ontology annotations

Any process that modulates the frequency, rate or extent of progesterone biosynthetic process.

Identifier: GO:2000182
Synonyms: regulation of progesterone anabolism; regulation of progesterone biosynthesis; regulation of progesterone formation; regulation of progesterone synthesis
Parent terms: is a regulation of ketone biosynthetic process; is a regulation of hormone biosynthetic process; is a regulation of steroid biosynthetic process
Regulates: regulates progesterone biosynthetic process
Child terms with annotated genes: positive regulation of progesterone biosynthetic process (2)
Aspect: biological process
Evidence codes: IEA electronic annotation; ISS sequence or structural similarity

Genes annotated directly (2):
- EGR1 (early growth response 1): involved in, ISS
- DGKQ (diacylglycerol kinase theta): involved in, IEA

Further genes annotated to more specific terms (2):
- CSN1S1 (casein alpha s1)
- LOC100126230 (JY-1)
